Organism: Homo sapiens
Source: DSigDB
Evidence: kinase inhibitor profiling, GSK panel

Targets (13):
- ALK (ALK receptor tyrosine kinase): 2.21% of control activity at 0.1uM; 11.09% of control activity at 1uM
- ROS1 (ROS proto-oncogene 1, receptor tyrosine kinase): 14.0% of control activity at 1uM
- PLK1 (polo like kinase 1): 7.75% of control activity at 1uM
- FER (FER tyrosine kinase): 13.19% of control activity at 1uM
- LRRK2 (leucine rich repeat kinase 2): 8.8% of control activity at 0.1uM; 9.77% of control activity at 1uM
- INSRR (insulin receptor related receptor): 9.25% of control activity at 0.1uM; 2.31% of control activity at 1uM
- IGF1R (insulin like growth factor 1 receptor): 6.39% of control activity at 0.1uM; 4.46% of control activity at 1uM
- FES (FES proto-oncogene, tyrosine kinase): 10.99% of control activity at 1uM
- PTK2B (protein tyrosine kinase 2 beta): 6.87% of control activity at 0.1uM; 2.04% of control activity at 1uM
- LTK (leukocyte receptor tyrosine kinase): 7.09% of control activity at 0.1uM; 4.4% of control activity at 1uM
- TSSK1B (testis specific serine kinase 1B): 10.74% of control activity at 1uM
- INSR (insulin receptor): 0.12% of control activity at 0.1uM; 0.11% of control activity at 1uM
- CLK2 (CDC like kinase 2): 11.23% of control activity at 1uM

Compound: GSK2213727A
